Organism: Caenorhabditis elegans
Source: TF2DNA, genes with a predicted binding site upstream (part 6 of 6)

Predicted targets, continued:
Y52D5A.2, srh-308, Y56A3A.31, irld-42, oct-2, F47B8.8, AH10.3, C52B11.5, dcap-2, ceh-39, F58F9.10, xtr-2, zipt-1, rsp-6, lir-2, srx-90, zig-13, bckd-1A, F15E6.6, srh-177, fipr-12, hsp-110, aos-1, K09F5.1, Y39F10A.2,
fbxa-60, unc-38, cho-1, C04F5.9, srh-92, srh-131, Y71F9AL.2, F10E9.4, ZK380.2, nas-27, prk-1, vdac-1, eme-1, E03H4.2, glam-5, dyc-1, glam-4, K06C4.7, nspd-7, F16B12.7, clec-102, srt-30, nspb-6, pek-1, catp-4,
R53.4, srr-8, Y37A1A.3, T26E3.7, spin-2, C45G9.2, F47B10.3, C49C8.1, D1046.2, F10D2.12, F57F4.1, 21ur-10032, F55F8.8, sra-20, ZC84.6, T26H5.8, ints-7, try-3, F57G4.10, bath-44, spp-9, tbc-10, srt-8, T26H8.4, fipr-11,
fbxb-65, mex-1, nhr-64, T06D8.9, ZK1010.10, kars-1, W04G3.13, npp-1, F53F10.8, nccd-1, Y54G2A.12, Y11D7A.3, trpp-1, icd-2, srh-72, F20G2.3, ZK816.1, mrt-1, F54F7.3, spp-13, sysm-1, T23F2.3, nssp-40, F49B2.7, T21H3.5,
T28B8.3, T06H11.2, F48F7.5, ZK686.1, dpy-1, F33D11.2, srz-61, C04G2.5, sre-56, ZK813.1, col-138, npp-9, nimk-1, got-2.2, W04A8.2, Y116A8C.23, C13C4.6, act-5, C47F8.5, cfap-20, pept-3, rps-23, F27E5.5, srw-21, spe-48,
nrf-6, F46H5.7, srd-44, srj-10, ife-5, srsx-22, vab-2, F13A2.6, tyra-2, dmsr-10, zig-1, sel-8, C55C3.7, Y82E9BR.20, oac-38, C43D7.4, C23H5.8, pqm-96, M199.134, Y55D5A.4, nuc-1, F41B4.3, R08C7.11, nsph-3.2, mcm-3AP,
gpdh-3, C01B10.11, Y53C10A.10, twk-34, F26G1.3, F09G8.10, gtnt-19, K05F1.6, lgc-1, tsp-1, fnci-1, oac-54, col-154, Y6G8.2, T25G3.3, F43E2.9, nop-1, abhd-3.2, hil-5, F55D10.4, C17E4.10, srh-159, clec-3, C28A5.2, hot-8,
C02H6.1, R12E2.11, B0393.4, srx-78, mxl-2, arl-8, ZK909.6, C06C3.7, nlp-29, sri-16, C26E6.12, B0261.8, T19C3.5, F11D11.3, R06B10.1, W02F12.8, F37C12.14, mrt-2, C17A2.4, gldi-6, nssp-86, F55G7.4, zmp-3, mrpl-51, T24E12.11,
clp-7, npr-30, egl-3, nhr-89, sld-2, F56A4.5, swt-7, C06H2.7, gmd-2, Y47D3B.12, nssp-11, C50E3.9, C50B6.9, F09E5.8, com-1, F53H4.4, F46B3.1, kup-1, F47B10.5, T08D10.3, gpd-1, T10D4.14, K02E11.7, F44F4.3, R07B7.6,
T20B6.2, rpl-8, F09A5.2, cam-1, K02E7.10, fbxa-219, hlh-27, abu-12, tba-6, unc-30, Y41E3.7, hpo-18, zyg-11, igdb-2, C53A5.13, C30E1.8, Y54F10AR.1, cgh-1, ZK666.2, nhr-104, ash-2, Y53F4B.39, best-18, C32E12.4, cku-80,
K12D9.1, Y73F8A.1159, syf-1, Y43F8B.28, srh-11, uri-1, aexr-1, jmjd-3.2, F10D2.10, bath-23, F45D3.2, gtbp-1, idpa-3, ttll-15, Y17G9B.11, B0273.115, F01G4.4, pes-2.1, K07D4.5, ZK1307.3, ntp-1, tes-1, T25D1.2, hrg-14, F22E5.21,
tag-123, C14A11.5, clec-255, C38C6.3, C17F4.12, let-49, srh-297, F46C5.2, H06H21.11, C04A11.1, M01H9.5, sid-3, F54D10.4, W09G12.7, T19D12.10, ZK669.5, F54D8.6, ddl-1, H28G03.3, C10G8.2, lab-2, T27C10.8, isy-1, F47B8.5, lin-40,
skn-1, F47E1.5, pho-4, T14G8.2, grk-2, Y82E9BR.17, tig-3, T08B2.4, F41C6.2, ptl-1, Y67D8C.4, Y6G8.14, mma-1, ZK1067.4, gfrp-1, H06I04.3, T13F3.9, jbts-14, arrd-22, tomm-70, cars-1, ufd-2, trmt-6, Y45F10D.6, F36H12.5,
C25E10.16, gvd-1, math-8, H37A05.2, C25H3.7, tag-243, klp-4, sprr-2, F32H5.4, ZK783.5, R102.11, T21B10.3, ZK1290.15, C03C10.5, viln-1, dohh-1, F36H12.13, T04A8.8, nspa-2, C55A6.1, bop-1, lem-4, col-69, tbc-14, mgrn-1,
C52D10.3, T02E1.6, C14E2.4, F36H5.14, rpl-15, selt-1.1, fkh-7, R09A8.5, npp-3, mtm-5, srh-118, Y25C1A.7, Y73C8B.1, atg-10, C24A3.4, F36H5.9, rap-3, srh-277, lido-17, set-6, B0511.11, ire-1, gon-14, inx-17, dyf-6,
F56H1.3, srh-28, acp-2, srt-53, pcf-11, gtnt-25, B0034.1, F21C10.7, F58G1.7, C03B1.6, Y51H7BR.4, srb-2, F46B3.7, tkr-2, Y40H7A.11, nhr-144, T03F1.6, W03D8.1, Y38H6A.1, somi-1, fip-2, T14G12.11, pzls-1, tom-1, apa-2,
Y55F3AM.11, srt-40, Y18H1A.8, Y41C4A.22, C41G6.13, F14D2.5, ciao-2B, epic-1, spp-21, tth-1, eif-2Bbeta, CE7X_3.1, T04A11.4, pen-2, F36G9.3, F47F2.3, prdx-6, F43D2.6, basl-1, Y39A1A.22, ttr-8, lgc-29, fezf-1, srt-34, valv-1,
Y37H2A.1, F54A3.5, vhp-1, unk-1, nssp-54, vab-23, F57C7.4, F21F3.4, sra-22, Y38C1AB.5, nhr-237, R04B5.1, C30B5.2, lgc-31, mrps-24, F44D12.6, T23G11.1, C44C10.5, pnc-1, srab-17, msp-3, T19H5.4, K05B2.4, srz-3, nhr-282,
famh-136, clec-181, C50F4.10, ZK673.2, hrpu-2, F42H10.3, nspe-5, scl-6, R05G6.10, Y65B4A.9, F21C10.9, C52E4.7, F35F10.7, gbh-2, C10A4.4, T09F3.5, gtnt-34, cutl-15, aexr-3, W09C3.3, fkb-7, bug-1, ace-1, myo-5, gei-1,
Y4C6A.4, W02D7.5, nmr-1, C26D10.6, dpy-5, fbxa-150, gap-2, Y58A7A.2, dhs-20, W05H9.3, srh-57, C27D8.2, T05C1.1, ZK1248.19, ZK1240.1, Y73F4A.1, C14B9.2, zig-7, mls-2, C18D11.3, F29C4.4, C18H2.4, nhr-107, eakr-3, F59E11.6,
scrm-7, npax-4, F11E6.11, rcat-1, abhd-11.1, ric-7, efhc-1, F32D8.12, F34D10.3, slc-28.1, F14B4.1, mppb-1, H23N18.5, F09B12.7, arx-2, K01A6.4, F36D1.6, F42A6.5, ZK1010.8, T28D9.4, tag-209, F46A9.2, clc-28, irld-64, Y38E10A.17,
col-49, clec-175, snt-6, F17A9.5, F55G7.3, Y105C5B.5, psme-4, C44C10.12, C06A6.4, Y39A3A.4, F55B11.3, F59G1.4, Y105C5A.9, C46C11.4, kin-2, T02C1.1, F53G2.2, sem-4, exp-2, C25F9.4, arrd-20, F29A7.8, apc-11, ard-1, hlh-19,
sqrd-1, F10C1.1, ZK1251.3, str-175, ZK666.8, txt-8, C08H9.15, Y105E8A.29, emre-1, F02D10.2, C11H1.9, cdh-1, nos-2, sms-5, C01A2.4, gly-2, srh-24, mpz-6, spt-5, spe-51, ctl-2, srg-8, gly-12, F58A6.2, stl-1,
fzr-1, K10H10.12, ZK177.3, T06H11.5, R08E3.2, Y40C7B.5, F21A9.2, F07B7.13, T05B9.1, Y116A8C.467, ZK792.7, B0205.4, ZK218.5, pals-7, nhr-202, C18H7.13, F43C1.5, T27A8.4, F56C3.9, col-167, C14A6.3, lex-1, bud-31, rps-12, C07E3.4,
H14A12.3, srz-64, dmd-3, zfyv-19, gfi-2, snpc-4, K09C8.9, best-16, srlf-28, gtnt-16, F58F9.3, F48B9.3, prkl-1, srbc-81, C33G8.13, spig-4, cpi-1, T26G10.1, nstp-7, srt-16, cst-2, srh-140, rps-28, C33F10.4, M151.7,
F27C1.4, Y73B3A.13, F35A5.5, twk-12, kin-10, chch-3, K07C11.10, chc-1, Y51H4A.936, gtnt-11, F38E1.11, ZK112.4, F40G9.5, rpn-9, rpl-10a, K07A1.17, spp-15, C50C3.19, F31F7.3, cfim-2, Y51H4A.6, tceb-3, Y47D3A.13, Y48G1BL.5, C47G2.3,
B0491.6, F27D4.6, abtm-1, nas-30, pqn-84, vps-39, C11E4.7, Y43B11AR.3, gda-2, snr-1, F28A10.10, srv-30, sri-27, ZK994.1, fars-1, R12C12.4, Y75B12B.8, C08F11.3, srw-2, T05F1.13, Y39G10AR.15, T05A1.5, str-2, C16A11.10, sacm-1L,
bcf-1, scrm-8, cest-15, npr-16, Y105E8B.7, F15B9.11, fbxc-53, W05F2.6, Y70G10A.3, spcs-2, str-3, tsp-10, acs-10, C28H8.2, T01G5.6, disl-2, C16D2.1, mab-5, npr-45, Y44A6D.6, sri-57, F01D4.5, nhr-32, T12B5.14, dgat-2,
ZK563.2, srw-56, T26C11.9, arrd-8, thum-3, clec-65, gtnt-6, srz-16, nbs-1, T21H3.1, hbs-1, sms-2, math-11, T10B11.4, mut-15, lido-5, slcf-2, Y43F4A.4, egl-23, gst-31, F47F2.1, K04G2.9, prmt-7, clp-3, sek-6,
T25G3.1, gei-3, K07C5.3, clic-1, mgl-3, C39B5.5, tsen-34, snrp-3, hmg-1.1, tat-3, C55A6.3, Y65B4BL.3, best-25, ets-6, nas-22, C45G9.8, cpn-4, mlc-6, msp-81, argk-1, drd-50, pst-1, ZC190.2, F36H12.16, bath-47,
srg-64, F28E10.5, srsx-36, hch-1, cip-2A, npr-28, C12D12.3, ZK1307.9, nkb-1, math-16, flh-1, phf-30, trpl-2, C31B8.9, C10A4.1, rsr-1, T16D1.1, mrpl-36, K08E4.2, sap-140, ubr-4, ZK686.2, Y43D4A.2, T24C4.5, ins-32,
Y37E11AL.12, T12A7.6, Y67H2A.2, sao-1, K10D11.4, str-9, M199.2, R11D1.7, bra-1, nhr-201, ZC334.13, F48E3.2, F47B8.13, F32D8.4, M04C3.2, T14B4.1, K08E7.5, Y94H6A.10, sre-16, R12G8.1, snr-7, gst-19, T26E3.10, C28D4.10, Y22D7AR.2,
F22H10.3, abt-4, C54F6.16, stdh-1, eif-3.C, T04C12.8, R06A10.1, gid-7, nhr-8, fln-2, clec-26, acl-8, Y73E7A.3, pfn-3, ZC178.2, clc-13, nhr-113, C06A5.12, F21C3.7, E04D5.4, anmt-1, F36H12.14, C37C3.2, srab-12, srh-290,
ugt-39, Y51A2D.21, K08E5.1, sri-18, R04D3.2, Y102F5A.1, C40A11.6, his-37, K04F1.8, fbxa-127, T26C12.1, Y67A10A.7, daz-1, dct-12, pgal-1, gex-3, F53F4.16, acl-4, tsp-5, glb-24, noah-2, srx-133, Y48C3A.1, Y54C5A.1, C30F8.3,
pes-23, upp-1, F48E8.3, dph-7, Y17G7B.12, F10D7.4, F41C6.7, srw-109, dlat-2, sta-1, R10E4.11, C39F7.1, chil-7, sas-6, fib-1, srg-32, ZC412.5, cbp-3, srbc-14, gst-43, lgg-3, col-8, F53C3.5, C29F7.2, Y38A10A.11,
Y57G11A.5, rmh-2, R09F10.3, mcat-1, srh-74, tag-267, Y38C1AB.1, T24C12.1, gon-2, nphp-1, lido-4, cnc-8, mrps-6, hip-1, srh-167, mvb-12, F26H11.8, srw-88, math-22, K11H12.4, C01G12.7, F15G9.3, F07E5.12, ant-1.4, Y46G5A.14,
dcp-66, C30G7.3, fbxb-28, Y48G8AL.13, T23F2.2, haf-2, M18.6, F09E10.5, F26D2.15, nhr-183, lmd-4, pqn-76, glb-31, F46F5.1, col-186, M28.2, unc-52, gfm-1, D2096.10, dut-1, srv-12, C16C10.13, F42A8.1, C07B5.8, T06F4.1,
C36H8.1, ubc-6, gad-2, srx-24, F20A1.8, Y71H2B.4, cpb-3, tag-124, rsp-7, gta-1, swt-5, srbc-17, F32B4.5, dnj-20, nep-9, nhr-14, Y39G8B.9, swsn-9, hda-2, nhr-209, sox-3, phf-33, nhr-39, rsp-1, Y53F4A.2,
F54H5.3, mlt-4, srx-18, hecw-1, smf-3, sedl-1, tag-244, nep-23, C49H3.3, tph-1, F40A3.7, srv-11, T24F1.4, otpl-3, rpom-1, F53F1.3, F59A2.2, plpr-1, Y39G8B.5, pcs-1, Y54G11A.3, unc-130, T21C9.13, srh-75, Y54G11A.2,
pals-4, T05E7.4, nca-2, ceh-63, C34C6.9, nhr-245, sdz-34, C08B6.8, wdr-60, ZC190.8, F07C4.6, mlst-8, pqn-21, hex-4, C09E7.9, F40H3.6, srg-36, srw-79, ptd-2, Y32G9A.12, nlp-46, col-37, dnj-9, Y43F11A.1, dop-2,
C47A4.1, fau-1, ife-4, fkb-2, oac-40, srt-56, C01B10.44, oatr-1, R09E10.2, Y46G5A.36, C27A2.12, C44C10.7, ZC266.1, srbc-60, D2063.1, W10G11.3, Y51B9A.9, acs-3, Y55F3BR.2, twk-46, sas-7, sma-1, C24D10.6, tut-2, F53B3.6,
dscc-1, K04F10.3, ptr-4, Y37A1A.2, C03H12.1, Y69A2AR.14, str-185, srj-54, mltn-8, F54D11.4, cnc-6, smvt-1, str-211, Y39G8C.2, cdh-4, nhr-126, R10E11.5, oac-20, dhs-31, F41D3.8, T27A1.3, acox-1.1, ssp-9, Y106G6H.6, pals-31,
mksr-1, C47B2.9, dad-1, lron-1, gcy-7, des-2, figl-1, F13D11.4, dnj-25, F15E6.3, D1054.3, csn-6, mut-16, elo-3, F40G9.17, smc-6, Y57A10A.8, T28B8.4, Y46B2A.3, srz-8, dct-13, unc-45, msrp-7, str-188, C50F4.9,
srx-92, C17H11.2, ins-10, F52C6.12, rde-2, dmsr-8, W07G1.7, fbxa-67, W10G11.1, srx-131, D2030.7, fbxa-62, C30G12.6, srt-50, elac-2, F10G2.4, F53F4.2, srh-203, F35G12.5, phka-1, trm-2A, kcnl-2, mlc-4, fbxc-36, sem-5,
F11E6.9, R05D8.11, scrm-6, F43G6.8, srpa-68, ifp-1, sri-37, oac-53, gldi-11, wht-2, B0416.4, T03E6.2, elli-1, W09B7.3, ttr-38, nas-18, str-140, dip-2, str-196, F36D1.12, ubc-14, srh-68, dhs-14, str-74, srh-268,
ttc-36, srw-55, sdc-2, srr-4, T10B5.10, mrck-1, eif-3.B, Y73B3B.3, W02H5.8, ndrr-2, R102.6, M01F1.9, C54F6.18, C34D4.4, srt-55, F10E9.2, ent-5, cya-1, Y19D2B.2, F49H6.15, F53C3.1, srz-103, cerk-1, srh-97, D2024.10,
clec-239, dcap-1, T09D3.9, F46C5.7, fbxb-68, F16B4.3, avr-14, M28.4, oac-34, pat-6, C16C8.18, gskl-2, syp-3, C31B8.1, bgnt-1.2, ugt-60, htrl-1, fbxa-66, srm-2, ceh-36, srh-60, M01A8.1, srh-36, F53B3.5, B0272.3,
Y11D7A.8, srab-23, K12H4.3, bcas-2, acp-1, ceh-83, W01B11.6, C25F9.10, papl-1, col-165, F28A10.8, R08A2.7, shk-1, sri-24, gstk-1, F33H12.1, chil-4, nol-56, srlf-36, C01G6.2, suca-1, fbxb-76, cbp-2, C08E3.1, hsp-6,
W04G5.5, T10F2.2, F31A3.3, M05B5.7, mcm-4, C48B4.6, acs-18, K03B8.11, C03C11.1, jac-1, Y51H7C.12, ddx-46, tbh-1, R04B5.11, tag-52, mfsd-8.2, cnc-11, tmem-184, pals-40, gtnt-31, Y46H3D.1, K09H11.11, T19B10.5, F08G2.8, C09F9.2,
copa-1, tsp-14, cpn-3, C07G3.10, flp-18, Y81G3A.4, Y48G8AR.3, C09E7.4, F19G12.4, D1086.1, ZK856.11, try-11, srx-8, F19G12.11, aldo-2, egrh-3, elp-1, srx-125, slc-25A37, T21B4.15, gst-32, ilkp-1, W09H1.1, ZK688.11, cpg-18,
K07A1.10, suex-2, fbxa-158, F42A6.6, acs-12, cri-2, Y40B10A.9, ddo-1, pals-2, srx-23, F26E4.3, str-6, C49A9.4, F54B3.2, sorf-2, pqn-73, dhps-1, srw-48, msp-55, git-1, T08E11.1, srw-132, W05F2.3, pals-23, chtb-3,
tre-5, drap-1, clec-178, F59A7.8, daf-10, Y18D10A.22, Y46E12BL.2, asb-2, fbxb-69, srd-68, parp-1, T22B3.3, C46F11.5, C07A9.9, fbxc-31, col-90, ctns-1, sre-26, F21D5.6, lgc-52, EGAP5.1, clec-205, F14H12.8, F53F8.6, npr-3,
med-2, JC8.7, F41E6.1, F10A3.12, vwa-8, rga-3, ttc-4, pafo-1, hpo-6, memo-1, mboa-4, cle-1, tbx-37, F41H8.1, T01H3.2, Y38E10A.14, glb-27, pms-2, F32B4.2, xdh-1, gcy-4, fbxb-9, Y53G8AR.1, srx-93, D2007.3,
gar-2, pes-9, R13H4.7, F12F6.2, pqn-89, B0507.15, F36H12.9, srh-170, rpa-3, col-75, T25B6.4, ept-1, cec-7, R06B10.2, clec-169, Y47G6A.19, C12D8.13, magu-1, F44F4.15, VC27A7L.1, srh-166, W06D11.1, rlbp-1, K03A1.4, gem-1,
algn-11, C54G4.4, nap-1, srz-105, F38A1.11, H08J19.1, ccb-1, vti-1, F14F9.6, F16H6.10, C14A4.9, T04F8.9, EEED8.12, pfd-6, clec-118, spe-41, C18G1.9, R07E5.5, fbxa-165, ZC8.6, snr-6, H21P03.10, spig-11, F19B6.3, T10B11.8,
F21F3.7, Y19D10A.17, lbp-3, F35D11.4, H41C03.3, C26C6.10, Y6E2A.5, ugt-32, R10E4.9, pdf-1, ints-9, col-185, sin-3, vha-15, cul-6, pho-12, str-151, fipr-15, str-200, F58F12.3, str-90, Y39G8B.2, F17C11.12, bus-2, K07A1.1,
ceh-37, aex-3, sru-29, dsb-2, oac-56, ZK652.8, T08G3.13, mes-6, ulp-1, C35B1.9, pfk-1.1, W02A2.9, wdr-23, F14F9.4, Y54E10BR.2, pqn-8, rad-54.L, str-60, srx-102, Y69A2AR.24, C27D6.1, C35D10.17, mpz-5, Y71A12B.8, pks-1,
nfm-1, bre-3, bnc-1, gpb-2, fip-1, ttx-1, Y57G7A.5, C01G12.16, srz-10, Y105C5A.17, T02H6.1, abts-4, osr-1, C15H11.11, Y105C5A.12, ric-8, srbc-55, ZK185.4, eat-16, ccep-290, kvs-5, srx-116, rps-18, F40E12.1, T16G12.10,
T22G5.1, gldi-10, sru-40, F08D12.7, col-170, ZK822.1, srw-57, prom-1, cest-32, tost-1, ubxn-4, fbxb-29, Y57A10A.24, T10B5.2, mec-17, B0035.15, vps-53, sre-11, sec-61.A, Y69E1A.4, srsx-31, ubh-1, C06B8.3, Y71G12B.2, fbxb-85,
tni-3, T10B10.4, T10E9.4, Y75B8A.28, cyp-31A2, ssp-10, gst-16, jmjd-4, pigt-1, algn-1, vit-6, ZK1053.4, B0024.15, pqn-71, ceh-20, glb-32, C56G2.9, EEED8.2, ins-3, swm-1, hmit-1.2, ZK993.2, msd-2, nft-1, Y59C2A.1,
syx-2, ift-81, tba-8, smc-4, C26B9.5, F59A6.10, fbn-1, F11D11.21, T02H6.7, sna-2, vha-19, F42G2.5, F10D7.3, asp-13, F14D7.1, rpl-23A.1, fbxa-97, pugs-8, C06E8.5, gpa-11, arrd-28, Y55F3BR.1, F53B2.1, R12C12.5, F59H6.14,
sri-26, pitr-1, ZC204.14, T15D6.5, ben-1, kin-30, R151.4, nhr-214, C06A6.2, C47B2.2, ZK688.12, rbg-3, C16C8.11, ola-1, T20G5.8, mafr-1, srx-59, ZK616.8, C33C12.1, skr-12, W06B4.2, F16F9.1, oxy-4, K05F1.10, srh-109,
F43C9.2, ssna-1, srz-5, ZK938.3, T05E12.3, F44G4.7, cyp-34A1, mel-11, C03H5.9, W09D6.4, cyp-31A3, F36D1.8, mfsd-12, F37H8.7, C54D2.6, F35E2.2, W04E12.2, cht-6, T09B4.5, ZK1127.3, str-81, med-1, flp-7, C10C5.5, ceh-79,
F59B1.10, hsp-16.2, nhr-270, rpl-13, twk-26, E03H12.7, her-1, T23B12.6, F14F9.3, str-38, C56C10.11, F48F7.3, srw-86, mrpl-22, Y6E2A.10, stau-1, ttr-21, acd-5, ins-6, ZK637.12, F46F5.10, C02G6.1, pid-4, ZK353.2, M88.4,
ucr-2.1, srd-16, B0432.6, dsc-4, nspa-7, fbxa-113, tam-1, unc-18, blos-2, Y71H2AL.2, R04A9.6, phaf-1, plk-1, Y54G2A.27, ZK1320.3, ndx-6, F20H11.1, pfn-1, pno-1, F38A1.13, srbc-23, R10E12.2, F21D12.3, C30E1.4, K12H6.5,
scl-26, T24D1.2, caap-1, dhs-12, ZC15.10, sra-13, F44G4.3, che-7, acs-15, fbxa-43, Y18H1A.4, fbxb-55, ssp-36, F44B9.10, ndc-80, Y47D3A.14, C25G4.3, Y77E11A.3, srh-30, blmp-1, Y53H1B.4, alh-8, srh-233, mrps-28, str-116,
F56F11.1, C28G1.2, M03F4.4, cpt-2, lido-11, vms-1, mrp-3, lips-15, Y49E10.29, F17E9.16, clec-20, H12D21.11, R03H10.1, inpp-5K, vab-9, hcp-6, sdz-28, F20D6.8, srab-21, cwf-19L1, T14B4.8, pkc-1, rga-9, B0035.13, nhr-199,
cytb-5.1, spp-24, F49H6.5, F53C11.4, pir-2, flp-34, ZC196.9, math-39, acr-24, ragc-1, his-69, clec-162, Y105C5B.17, ZK688.1, F52B10.3, nssp-30, tmem-132, T22F7.5, str-267, ska-1, aipl-1, C54F6.17, sfrp-1, Y73B6A.3, T19C3.2,
M195.4, R10H10.3, F14H3.6, Y39B6A.41, trpp-8, F35H8.2, fum-1, lst-6, C10G8.8, C06C3.12, srbc-68, lmd-2, srh-145, R05F9.9, fbxb-115, him-6, gei-18, ZK973.1, rpl-23A.2, mfsd-6, K04F10.7, F58G1.13, pbs-5, F12E12.3, M70.5,
pcbd-1, C23H3.5, snf-5, srh-293, cdc-50.B, clec-148, frpr-2, K08H10.10, srd-12, sqv-1, srz-31, F56A6.5, rme-8, 21ur-11407, T19C4.24, kel-8, pph-6, srd-54, Y49F6B.14, asah-1, K10H10.5, cdc-7, Y106G6D.3, K04C1.2, irk-3,
dmd-5, C53D5.1, let-858, srv-1, fbxc-34, K01A6.5, str-165, dpsm-1, tmem-17, C24A8.6, str-112, ZK783.7, T24E12.13, zip-7, T02G5.14, F20A1.2, fbxb-6, uncp-18, srg-61, F14D7.18, sqv-5, F44E7.7, dre-1, ZK792.4, Y39B6A.43,
mfsd-8.3, dpf-1, F09C6.10, tpi-1, pcyt-2.2, xpf-1, srh-250, pmk-1, R12E2.14, lys-4, sre-12, srx-130, B0303.4, cisd-3.2, nas-14, C09F5.3, gcy-22, ZK1248.5, srw-6, Y53G8AR.9, phlp-2, sdha-2, flp-1, C49C8.3, sydn-1,
miga-1, dbd-16, F36F12.7, alh-2, ubc-20, aly-3, C31H1.2, F57B1.8, K10G9.2, ubc-16, ubxn-6, ape-1, col-9, mdt-8, cgp-1, F01G12.1, str-114, C27C7.7, paqr-2, srt-4, apy-1, spig-20, R31.2, rgs-11, cln-3.2,
C08F8.9, msp-74, R07E4.1, ric-19, srw-14, C01G6.3, rps-13, F10G2.7, sup-12, dct-14, nit-1, slc-17.3, pgp-3, gld-2, clec-35, nhr-18, F26D11.4, maph-1.1, mltn-10, nsun-5, Y49E10.18, clc-12, rnf-113, C50H11.13, C26G2.2,
kvs-4, Y11D7A.10, Y73B6BL.288, lgc-7, F37B12.3, srw-24, W10G11.2, M106.8, srx-105, shw-1, eral-1, F21F8.5, tsen-2, Y43F8B.14, C44H9.5, pqn-2, Y71F9AL.1, ddn-3, Y32G9A.2, F44B9.2, cutl-14, srd-13, nifk-1, irld-35, set-4,
B0001.7, F48C1.8, set-19, F55A11.7, let-767, ZC239.21, C06C6.6, pap-1, nspb-9, ndua-8, R13D7.2, gtnt-38, nhr-129, fbxb-79, mdt-4, erp-44.1, F42C5.3, lat-1, ZC196.3, K02F6.8, nhr-281, Y17D7C.1, epg-2, trx-1, Y54G2A.48,
F20C5.7, srsx-35, F57F5.3, F36A2.14, clec-115, unc-37, Y51A2B.16, B0281.3, F26F2.13, C05C8.1, Y75B7B.1, pnk-4, gcy-13, alg-5, sptl-2, C29G2.2, F36H5.13, Y73B6BL.37, C46F11.6, K09C4.5, clec-158, F30F8.9, tag-234, F32D8.2, F49H12.7,
sir-2.1, arp-6, cox-6C, trpp-12, F07E5.9, uaf-1, cst-1, dgn-3, map-2, Y60A3A.25, srd-65, sesn-1, rps-5, vps-60, hmg-11, str-119, C39B10.4, F59F5.3, Y46H3A.4, F25F8.1, K04H8.2, oac-13, glb-33, C08F11.2, T15B7.15,
srlf-16, pugs-7, W03C9.6, Y4C6B.3, gln-6, dsl-1, fut-5, C42D4.13, cwn-2, npp-23, srh-141, C07A4.3, adbp-1, K07A1.15, frm-5.2, pax-2, W08F4.12, ZC13.2, F31D5.2, F57H12.6, ccz-1, R09H10.1, K05F6.8, Y71F9B.9, C32E8.12,
msh-2, faah-1, mrps-21, fbxb-101, F11A5.5, ZK84.5, eppl-1, W04E12.9, pho-9, tgt-1, F42H11.1, Y81G3A.6, lelo-3, cnx-1, T10G3.1, K04C2.8, fbxb-60, F36A2.9, msp-142, C44B7.5, hlh-17, col-150, W02D3.12, wars-1, cyn-10,
srz-101, rsr-2, C09G9.3, math-37, C44H4.6, arrd-27, fbxa-71, E02H9.2, mmab-1, Y47D3A.1, F52B5.7, F17A2.13, egl-18, F13G3.7, lea-1, pop-1, K12H4.7, Y71G10AR.1, F54D12.9, prmt-9, K11H12.7, F43G6.7, Y77E11A.12, tmem-131, gkow-1,
H04D03.4, C17A2.3, srx-36, grd-11, T24H10.1, srsx-9, srx-113, mei-1, C04F1.1, K12C11.3, F58B3.4, acl-9, fipr-23, T05C1.5, C17E7.13, srsx-33, F38C2.4, dnj-8, col-99, R13H4.5, F38A1.15, copz-1, F17C11.1, K11H3.2, gtr-1,
M142.8, R119.1, ifa-4, ifet-1, mlt-11, C06E2.1, pitr-2, pct-1, F48C1.9, C15H7.3, Y111B2A.9, F02H6.4, nlp-66, F47B3.2, C56E6.7, nhr-63, fask-1, F38B6.7, pgs-1, vha-2, ptr-25, srsx-32, H20J04.9, Y50E8A.12, Y57G11C.40,
rho-1, T10G3.4, srw-61, F38B2.2, R03E9.2, srj-8, F14H12.6, C40H5.7, K07F5.14, hsd-3, srd-60, vit-4, T26E3.6, M03D4.4, C33G3.5, C33F10.8, xpo-2, tba-7, F49C12.7, kin-4, C35C5.10, egl-38, clec-238, fipr-6, ZK1240.6,
clec-251, B0222.1, Y54G2A.42, hog-1, gck-1, wago-5, btbd-10, R193.1, F35C5.4, T14B1.1, F59B2.3, Y19D10A.4, kel-20, vha-16, dmsr-15, mip-1, cutl-3, nhr-261, pqn-16, B0207.10, fbxa-64, F49A5.10, K08E4.3, AH9.6, clc-27,
djr-1.2, Y82E9BR.7, F54D12.7, srv-22, sex-1, C24H11.5, ZK1055.4, ZC373.3, C04H4.1, bed-2, Y76B12C.4, mig-10, nhr-123, C05D11.1, F01D5.2, lim-9, F58E2.2, lgc-9, F26B1.5, bus-4, str-111, F48G7.4, har-1, mdf-2, F32G8.2,
srd-31, F19C7.6, arx-1, srbc-27, C06E2.2, tag-321, meic-1, F54D12.8, F45E10.2, Y38F2AR.12, C43E11.9, lgc-38, T04C9.2, F37D6.4, spg-7, W02H5.2, Y20C6A.1, R04A9.3, col-157, F53A9.1, Y54F10BM.3, C35E7.10, rde-1, T10B5.3, ugt-46,
dss-1, rpoa-12, W08D2.11, C09E7.7, sas-4, R07B7.2, R09D1.13, srv-3, 21ur-10109, pqbp-1.1, C08A9.3, B0250.5, erp-44.2, R08E3.3, nmr-2, F07G6.3, cdh-12, mrps-12, abu-1, Y105C5A.15, sir-2.2, clec-221, F22G12.3, nspa-8, rgl-1,
ZK262.2, clec-131, 21ur-14916, Y106G6H.14, lev-10, nlp-50, F22D6.15, Y55F3AM.9, ncs-4, fbxa-6, M163.8, nspg-1, F16H6.5, dkf-1, ckc-1, C38D9.2, nhr-140, C54E10.1, F36D3.8, C16D9.4, mrpl-13, Y75D11A.3, R07B1.9, srh-112, F49C12.3,
W04C9.4, rab-5, F56G4.6, bath-19, Y71G12B.27, srlf-19, pan-1, ttr-17, egl-6, nac-1, bicd-1, M70.3, cul-1, let-765, H10E21.5, Y73F8A.35, try-8, jkk-1, rft-2, gyg-1, K07G5.5, T09B4.7, srh-99, nhr-68, F34H10.5,
fbxb-14, C03A7.13, col-45, C18C4.5, unc-115, F28C6.5, C52A11.5, E04F6.10, mth-1, F34D6.1, cysl-2, dbd-10, F01E11.17, F45D11.16, athp-3, dlc-3, W03F9.11, grld-1, trpl-3, xbx-3, C50E3.11, srbc-41, abf-3, F26A3.1, R05G6.11,
F48G7.12, Y54G2A.40, nsun-1, hgap-2, F36A4.3, tag-266, F14F7.4, W04A8.6, srsx-14, cpg-20, F08F3.8, Y22D7AL.1, dpy-11, F49C5.3, Y43D4A.6, rpl-13A, atp-1, josd-1, hlh-13, C54D10.10, ceh-93, best-3, rfc-2, K10D11.6, npr-22,
wago-10, F42A9.7, T22B11.3, ncx-2, C14A11.9, prdh-1, pwp-1, best-24, prdx-3, C50B8.4, ttm-1, tbx-30, dsl-5, fbxb-17, rab-39, C41D11.4, F07E5.8, kin-5, lev-9, srw-1, math-9, F54C1.8, B0554.1, T04F8.7, dlgr-1,
zipt-13, T16G12.1, C13A2.2, Y45F10B.15, C54F6.15, grl-26, klo-2, C29E4.13, Y54G11A.14, cyp-33E3, K10C2.7, F53F4.1, pax-3, C15A11.2, F16B4.4, C29F5.8, fbxa-41, Y47D7A.11, sru-17, W03G1.2, Y41D4A.3, tsr-1, mocs-1, cal-7, C41H7.9,
srsx-7, smn-1, C15H9.11, rimb-1, C34E11.4, Y75B7AR.1, srg-30, spp-29, gnrr-2, twk-6, F59E12.3, C31H1.1, F13C5.1, T11G6.2, rfip-2, fut-8, F15E6.9, nas-20, K09C6.3, C27F2.6, K02B12.2, F38B6.6, R05G6.4, hdl-2, pcrg-1,
srx-85, C54G4.7, T11B7.1, F58A4.1, T05H10.8, ZK632.12, pals-11, nhr-118, F32B5.1, srh-183, srb-18, ZK697.1, msp-57, scav-5, col-36, mrrf-1, Y53G8AR.6, R05G9R.1, spch-3, F37H8.2, alh-9, tag-272, nssp-90, aptf-2, vab-3,
sre-32, hpo-2, T09E11.12, C15C8.5, R09H10.5, ndx-2, F16G10.7, gmeb-2, apc-10, tcab-1, nlp-91, sup-26, zip-3, F40F8.11, K08D8.5, C43F9.11, wdr-83, D2045.5, ubc-8, W09G3.6, F46F5.8, F44G3.7, D1081.6, txt-9, F56D5.6,
T24E12.2, chil-5, H17B01.2, spp-1, T22F3.12, F43G6.17, cyp-29A4, F25H2.3, K04C2.2, srz-91, D1081.5, C27A2.8, Y5H2A.1, spig-13, C15C6.2, B0281.5, coa-3, C17B7.2, T03F6.6, F35E2.5, M01E5.3, Y105E8A.13, C05D12.1, hda-3, C12D12.4,
C36C9.6, F26A1.6, ceh-87, F14H12.7, ekl-1, btb-16, mdss-1, T02H6.8, C05B5.12, pdhb-1, C18E9.5, F59E12.6, unc-5, uev-3, T13G4.5, rpm-1, Y57A10B.6, sco-1, M163.5, dlc-5, rps-16, dbt-1, K09C8.8, T07D3.5, aex-4,
nspe-6, acox-1.6, Y40C7B.1, F26F4.5, hmg-3, tos-1, F54B11.11, C05D9.9, str-252, W05B2.2, F58A6.5, haao-1, Y57A10A.29, str-13, C43F9.4, sel-10, W06G6.10, nssp-51, frm-4, chs-1, F49H6.8, alr-1, CC8.3, znf-622, nxt-1,
C04H5.1, chw-1, pef-1, Y46H3C.5, rps-9, aakg-2, C41G7.7, dars-1, T01H3.5, fbxc-15, ncbp-2, phat-5, trap-1, nhr-271, Y57G11C.48, che-10, dpy-27, C03A3.2, cox-17, ZK380.5, mdt-19, F46A8.5, kin-6, srh-243, F54H5.2,
hpo-40, famk-1, C18A3.11, msp-51, Y95B8A.4, mxt-1, F54E7.9, ZK1225.5, M18.3, snx-17, srz-58, zhit-3, fkb-1, nhr-106, rps-26, F53G2.3, acaa-2, F19C7.8, lyst-1, F15D3.4, F48G7.13, ssq-2, ins-22, C27B7.7, D1086.2,
D2030.12, dos-2, srj-27, AC8.3, E02H1.6, sago-2, nlp-27, sre-40, D1007.10, srw-73, lido-16, T10E9.2, mig-32, ran-2, Y38E10A.22, Y119C1B.12, ZC190.7, T03F1.12, far-5, ctl-3, kola-4, set-13, Y26D4A.21, F20C5.6, toca-1,
fdr-1, B0212.3, ZK795.2, col-137, cmtr-2, tbx-33, lin-42, ubc-1, best-8, cutl-12, romo-1, dlat-1, 21ur-15405, T05D4.5, F20A1.6, F58F9.4, spe-15, plpp-1.1, scl-13, hxk-3, str-113, Y47A7.2, alh-10, H05C05.2, csn-1,
adt-3, ZK673.4, F32D8.13, gid-8, F11A5.16, ZK930.2, phy-3, str-255, K09E2.2, C54E4.5, egli-1, F13A7.1, nlp-70, F52E1.2, fipr-4, T01C3.11, rbm-28, Y82E9BL.19, srbc-37, F09C11.1, F40E3.6, pat-3, Y105C5A.26, ugt-63, C25E10.11,
srg-34, ceh-28, R13D11.11, F58B4.5, ccch-1, mcm-6, clec-265, daam-1, epn-1, dpy-20, nfyc-1, Y111B2A.27, ints-11, H14A12.5, nob-1, B0024.4, T10H4.4, F40H3.3, sru-8, pqn-42, fbxa-153, lron-6, toe-4, sup-1, ceh-86,
abhd-5.2, ZK1240.2, pgp-6, C34F6.11, mltn-11, K06H6.6, Y73F8A.32, 21ur-15639, T06C12.9, F55C9.15, slc-25A10, M117.4, fbxa-35, C46C2.5, sra-7, K04G2.4, H04J21.1, F56H6.4, phg-1, cdc-48.3, T05A8.1, idhg-2, C54G7.1, Y105C5B.11, exc-14,
B0238.15, F02E9.5, mogs-1, srw-118, pph-4.2, Y44A6D.5, scav-2, Y71H2AM.20, srt-54, dnj-16, nhr-91, farl-11, F35C12.3, Y52B11A.20, F13E6.1, sfxn-1.5, K09C8.7, col-13, Y26G10.1, hrg-11.4, rsef-1, ostd-1, E02H1.5, F37A4.2, ttbk-8.2,
K04A8.1, unc-61, nsph-1.2, T10D4.1, T22D1.5, C35E7.5, srg-27, spig-10, mcm-10, elf-1, srsx-30, Y45G5AM.9, F17C11.6, bet-1, str-181, oac-42, mkk-4, ttr-3, R02F2.4, T04F3.3, slfl-3, Y37E11AL.5, lip-1, Y105C5A.24, lon-8,
drr-1, spe-44, soap-1, T16G12.8, EEED8.4, mrpl-41, M153.5, nmt-1, F13A2.3, W04A8.9, C53H9.2, smg-5, nas-2, F58E2.4, C33G3.6, ckb-4, nssp-85, col-56, trak-1, gtf-2E1, efl-1, nmat-1, F53G12.11, K09H11.10, F22B5.4,
slc-25A18.2, sdz-5, ZC449.7, srsx-1, htas-1, Y73F8A.22, C39E6.2, flp-15, C35D10.12, cyp-33C7, mrpl-20, set-29, srv-9, F55A4.3, osta-1, ppfr-1, C49F5.6, F55G1.7, T01G6.10, Y40C7B.3, str-73, tbc-6, mbk-1, T03F6.4, F13A2.10,
nta-1, nlp-25, mct-1, emc-2, C44H9.6, sri-7, clc-33, pals-1, erg-28, M02A10.1, calu-1, prcc-1, Y62F5A.12, Y39A1A.18, T07H3.8, secs-1, kbp-3, col-143, lmp-2, D2030.3, cki-2, B0348.2, F21E9.2, T10H4.13, lin-31,
cct-2, C44B7.11, F08G12.1, D1086.6, C08F8.2, ins-33, B0524.2, spl-2, eif-4A3, dars-2, nhr-153, C28D4.4, mlt-2, Y23H5A.2, clec-25, paqr-3, rif-1.2, str-44, vps-34, F52D10.4, Y47D3A.20, F32D8.11, exos-3, clec-125, prx-12,
tbc-8, T27E7.3, pign-1, paf-1, ZK822.9, clec-232, F28H6.6, clec-92, F25D1.3, flp-21, nfya-1, 21ur-11728, cnp-2, T02H6.10, Y105C5B.1418, math-43, ceh-57, cyp-35D1, C39B10.3, F32A5.8, gex-5, exl-1, T02H6.11, tig-2, cey-3,
imp-2, twk-1, fbxa-30, eelo-1, nlp-63, dylt-1, tbx-32, let-522, F09C12.8, F11G11.13, ZK1320.13, nhr-238, sra-39, dnj-14, srg-40, mesp-1, haly-1, lbp-2, K08H2.7, T20B3.1, acly-1, nemp-1, ccb-2, srw-112, srg-3,
T23F2.4, kdp-1, E02H9.1, Y71A12C.2, otpl-7, col-124, lron-4, nsph-4.1, Y51H4A.1, R12B2.8, brc-1, fbxc-55, C45H4.13, T10E9.6, srw-102, phb-1, C14F11.7, F29B9.11, srz-11, Y57G11B.3, dao-3, mab-23, icd-1, T20D4.10, C10E2.5,
F14F9.2, vps-33.2, acn-1, Y45G12C.16, Y48G10A.1, F16C3.1, ZC13.1, unc-27, R08A2.2, R08C7.12, ucr-11, zip-10, fbxa-179, sdz-1, sulp-4, C04E7.5, eif-2A, Y87G2A.18, unc-122, rbg-1, F17B5.4, ctbp-1, T06G6.4, moma-1, T08B6.9,
E04A4.3, srx-3, mps-3, M110.8, F16G10.6, clec-8, C37A5.5, C05D11.13, frm-2, mrp-6, T05C12.1, gla-3, ZC239.20, mig-5, F38E1.6, C36B1.9, C17B7.5

Transcription factor: hmg-12 (High mobility group protein hmg-12)
